Life stage: elongating embryo Ce
Species: Caenorhabditis elegans
Database: WormBase development annotations
Description: 350-620min after first cleavage at 20 Centigrade. Cell number remains at ~560 cells, with some new cells generated and some cells go through programmed cell death. The stage that embryo starts elongation till elongation is over.
Identifier: WBls:0000015
Synonyms: mid embryo
Parent terms: is a occurrent; is a C. elegans life stage occurring during elongating embryo; part of embryo Ce
Child terms with annotated genes: bean embryo Ce (105); comma embryo Ce (201); 1.5-fold embryo Ce (228); 2-fold embryo Ce (273); 3-fold embryo Ce (353)
Further genes annotated only to more specific terms: 348

Genes expressed at this stage (214):
- adr-1: WBPaper00005596
- agr-1: WBPaper00030960
- ahr-1: WBPaper00013450
- akir-1: WBPaper00054913
- alp-1: WBPaper00026945
- ant-1.2: WBPaper00031899
- ant-1.3: WBPaper00031899
- arf-1: WBPaper00024631
- arf-5: WBPaper00024631
- arf-6: WBPaper00024631
- ari-1.1: WBPaper00027075
- bro-1: WBPaper00030954
- bub-1: WBPaper00033465
- cam-1: WBPaper00003653
- cdc-42: WBPaper00059357
- cdh-4: WBPaper00031584
- cdk-4: WBPaper00003752
- cdk-8: WBPaper00042082
- cec-1: WBPaper00002566
- ced-10: WBPaper00029000
- ced-3: WBPaper00029147
- ceh-13: WBPaper00005094
- ceh-14: WBPaper00042307
- ceh-16: WBPaper00024903
- ceh-17: WBPaper00004283
- ceh-2: WBPaper00005973
- ceh-22: WBPaper00002011
- ceh-32 (Homeobox protein ceh-32): WBPaper00004825
- ceh-37: WBPaper00006146
- ceh-43: WBPaper00004947
- cep-1: WBPaper00004919
- cic-1: WBPaper00042082
- cki-2: WBPaper00006027
- cnp-3: WBPaper00031862
- coh-1: WBPaper00005937
- cox-6C: WBPaper00036040
- csb-1: WBPaper00005346
- cyd-1: WBPaper00003752
- cye-1: WBPaper00005708
- daao-1: WBPaper00040844
- daf-16: WBPaper00005025
- daf-19 (RFX-like transcription factor daf-19): WBPaper00003977
- daf-8: WBPaper00035610
- ddr-2: WBPaper00041722
- dgn-1: WBPaper00027321
- dhp-2: WBPaper00004552
- dhs-21: WBPaper00038308
- dig-1: WBPaper00028377
- div-1: WBPaper00054520
- dpy-14: WBPaper00027121
- dre-1: WBPaper00029151
- dsc-4: WBPaper00006232
- ebp-2: WBPaper00036040
- eff-1: WBPaper00005122; WBPaper00025022
- efn-4: WBPaper00005631
- egl-13: WBPaper00042395
- egl-18: WBPaper00004833
- egl-20: WBPaper00027140
- elp-1: WBPaper00032363
- elt-6: WBPaper00004833
- eor-1: WBPaper00024373
- eor-2: WBPaper00024373
- epi-1 (Laminin-like protein epi-1): WBPaper00006014
- erm-1: WBPaper00059887
- evl-20: WBPaper00005256
- eya-1: WBPaper00026796
- fax-1: WBPaper00003941; WBPaper00026828
- fkb-3: WBPaper00029155
- fkb-5: WBPaper00029155
- fkh-8: WBPaper00005730
- flh-1: WBPaper00032187
- flh-2 (FLYWCH transcription factor 2): WBPaper00032187
- fli-1: WBPaper00030927
- fmi-1: WBPaper00037648
- gap-3: WBPaper00032198
- gfi-3: WBPaper00037671
- glo-1: WBPaper00035290
- gly-18: WBPaper00052967
- gob-1: WBPaper00026837
- gon-14: WBPaper00026963
- grh-1: WBPaper00064942
- gstk-1: WBPaper00035091
- gstk-2 (Glutathione s-transferase kappa 2): WBPaper00035091
- ham-3: WBPaper00042069
- hch-1: WBPaper00002539
- hda-1: WBPaper00043890
- hil-1: WBPaper00005366
- his-71: WBPaper00054191
- hlh-4 (Helix-loop-helix protein 4): WBPaper00054218
- hrg-1: WBPaper00037674
- hrpr-1: WBPaper00024309
- hst-2: WBPaper00024916
- ifb-1: WBPaper00006428
- ina-1: WBPaper00002850
- ing-3: WBPaper00032356
- inx-13: WBPaper00034741
- inx-19: WBPaper00029404
- inx-5: WBPaper00034741
- kal-1: WBPaper00005138; WBPaper00005236
- klp-20: WBPaper00065085
- lam-3: WBPaper00006014
- ldb-1: WBPaper00004360
- let-765: WBPaper00036029
- lev-11: WBPaper00005168
- lgg-2: WBPaper00036347
- lgl-1: WBPaper00037740
- lim-6: WBPaper00003509
- lin-11: WBPaper00004906; WBPaper00029055; WBPaper00050810
- lin-12 (lin-12/Notch intracellular domain): WBPaper00001180
- lin-3: WBPaper00039902
- lir-1: WBPaper00003532
- lnp-1: WBPaper00031526
- lpr-3: WBPaper00052963
- lsy-2: WBPaper00027031
- lyst-1: WBPaper00049170
- mab-20: WBPaper00003939
- mab-21 (Protein male abnormal 21): WBPaper00004801
- madd-2: WBPaper00036484
- mbk-1 (Dual specificity tyrosine-phosphorylation-regulated kinase mbk-1): WBPaper00005756
- mboa-7: WBPaper00031342
- metl-13: WBPaper00024333
- mir-124: WBPaper00035973
- mir-54 (ncRNA): WBPaper00032329; WBPaper00032927
- mir-55: WBPaper00032927
- mir-56: WBPaper00032329; WBPaper00032927
- mnp-1: WBPaper00050854
- mua-6: WBPaper00006210
- ndx-1: WBPaper00031003
- nekl-3: WBPaper00046177
- ngat-1: WBPaper00052947
- nhr-25: WBPaper00004124; WBPaper00024419
- nmy-1: WBPaper00006149
- nos-1: WBPaper00003762
- nrde-3 (Nuclear RNAi defective-3 protein): WBPaper00067134
- odc-1: WBPaper00024333
- pag-3: WBPaper00005229
- pam-1: WBPaper00006165
- pat-4: WBPaper00005261
- peb-1: WBPaper00013471
- pen-2: WBPaper00005374
- pes-7: WBPaper00059357
- pgrn-1: WBPaper00038205
- pha-1: WBPaper00024215
- phf-5: WBPaper00005466
- pix-1: WBPaper00045130
- plr-1: WBPaper00046126
- pst-2: WBPaper00035477
- ptl-1: WBPaper00002601
- ptp-3: WBPaper00005259
- pud-1.1: WBPaper00042533
- pud-1.2: WBPaper00042533
- pxn-2: WBPaper00037647
- pyr-1: WBPaper00031153
- ret-1: WBPaper00005282
- rgef-1: WBPaper00004727
- rhgf-2: WBPaper00047112
- rib-1: WBPaper00050624
- rncs-1: WBPaper00032126
- rtfo-1: WBPaper00045133
- sam-10: WBPaper00037849
- scc-1: WBPaper00005937
- sel-10 (F-box/WD repeat-containing protein sel-10): WBPaper00033469
- sepa-1: WBPaper00032509
- set-13: WBPaper00064543
- skn-1: WBPaper00006024
- skr-1: WBPaper00005128
- sli-1: WBPaper00041856
- slr-2: WBPaper00031832
- smd-1: WBPaper00024333
- smo-1: WBPaper00024467
- smp-1: WBPaper00005258
- snx-1: WBPaper00035888
- spon-1: WBPaper00032007
- spv-1: WBPaper00048842
- srp-2: WBPaper00006476
- sta-1: WBPaper00028315
- such-1: WBPaper00037671
- sup-26: WBPaper00037660
- sup-35: WBPaper00033464
- sups-1: WBPaper00059266
- sut-1: WBPaper00030773
- swan-1: WBPaper00028497
- swsn-2.2 (SWI/SNF chromatin-remodeling accessory subunit 2): WBPaper00042069
- tax-2 (Cyclic nucleotide-binding domain-containing protein): WBPaper00002584
- tbc-2: WBPaper00034674
- tbx-2: WBPaper00027631; WBPaper00028546
- tlf-1: WBPaper00004352
- tlp-1: WBPaper00005188
- tol-1: WBPaper00004692
- tph-1: WBPaper00031671
- tra-4: WBPaper00028554
- trak-1: WBPaper00031987
- unc-108: WBPaper00031498
- unc-120: WBPaper00028867
- unc-129 (BMP-like protein unc-129): WBPaper00003139
- unc-130: WBPaper00004379
- unc-42: WBPaper00003555
- unc-60 (Actin-depolymerizing factor 2): WBPaper00005168
- unc-62: WBPaper00005629; WBPaper00035102
- unc-73: WBPaper00003027
- unc-75: WBPaper00006029
- unc-84: WBPaper00005172
- unc-94: WBPaper00041277
- vab-15: WBPaper00004685
- vab-19: WBPaper00006290
- vab-2: WBPaper00003843
- vab-3: WBPaper00031561
- vem-1: WBPaper00024484
- vha-5: WBPaper00028924
- wts-1: WBPaper00035180
- xnp-1: WBPaper00024322; WBPaper00024692
- Y43F8B.2: WBPaper00036040
- zag-1: WBPaper00006104; WBPaper00006106
- ztf-3: WBPaper00027683

Genes expressed at this stage: WBPaper00001497 (4):
- hsp-16.1 (Heat shock protein Hsp-16.1/Hsp-16.11)
- hsp-16.2 (Heat shock protein hsp-16.2;SHSP domain-containing protein)
- hsp-16.41 (Heat shock protein Hsp-16.41)
- hsp-16.48 (Heat shock protein Hsp-16.48/Hsp-16.49)

Genes expressed at this stage: WBPaper00005281 (4):
sel-2 C14A4.12 T03F1.6 aldo-2

Genes expressed at this stage: WBPaper00029055 (36):
- secs-1 (O-phosphoseryl-tRNA(Sec) selenium transferase)
- duxl-1 (Homeobox domain-containing protein)
- nhr-73 (Nuclear receptor domain-containing protein)
- ets-5 (ETS domain-containing protein;ETS domain-containing transcription factor ets-5)
- ceh-39 (Homeobox protein ceh-39)
- nhr-165 (Nuclear receptor domain-containing protein)
- ceh-6 (Homeobox protein ceh-6)
- zip-5 (BZIP domain-containing protein)
- dmd-7 (DM domain-containing protein)
- F57A8.1 (Protein TSSC4)
- ccm-3 (Programmed cell death protein 10 homolog)
- hmg-4 (FACT complex subunit SSRP1-A)
- npax-3 (Paired domain-containing protein)
- ceh-44 (Homeobox protein cut-like ceh-44)
- egl-5 (Homeobox protein egl-5)
- cebp-2 (CCAAT/enhancer-binding protein homolog 2)
- nhr-133 (Nuclear hormone receptor family member nhr-133)
- ref-2 (Zinc finger transcription factor ref-2)
- dmd-5 (Doublesex- and mab-3-related transcription factor dmd-5)
- nhr-44 (Nuclear hormone receptor family member nhr-44)
- ceh-19 (Homeobox protein ceh-19)
- ztf-18 (C2H2-type domain-containing protein)
- prx-11 (Peroxisomal biogenesis factor 11)
- lsy-27 (Zinc finger protein lsy-27)
- dxbp-1 (DNA/RNA-binding protein Kin17 WH-like domain-containing protein)
- hmg-1.1 (HMG box domain-containing protein)
- zip-7 (BZIP domain-containing protein)
- mnm-2 (Zinc finger protein mnm-2)
- osm-6 (Intraflagellar transport protein 52 C-terminal domain-containing protein)
- aptf-3 (Transcription factor AP-2 C-terminal domain-containing protein)
- nhr-152 (Nuclear Hormone Receptor family)
- F10C2.7 (Major facilitator superfamily (MFS) profile domain-containing protein)
- elt-3 (Transcription factor elt-3)
- nhr-237 (NR LBD domain-containing protein)
- ceh-85 (pseudo)
- ceh-90 (Homeobox domain-containing protein)

Genes expressed at this stage: WBPaper00032329 (28):
mir-1, mir-228, mir-231, mir-234, mir-236, mir-238, mir-243, mir-250, mir-255, mir-259, mir-35, mir-355, mir-360, mir-41, mir-42, mir-44, mir-45, mir-46, mir-51, mir-53, mir-57, mir-60, mir-61, mir-63, mir-75,
mir-79, mir-83, mir-90
